Organism: Homo sapiens
Source: Harmonizome dataset HMDB Metabolites of Enzymes
Set type: metabolite
Association: protein-metabolite associations by manual literature curation
Measurement: association by literature curation

Genes (34):
MOGAT3, APOB, SLC27A1, MGLL, PNLIPRP2, CPT2, PLB1, MOGAT1, CES1, MTTP, PNLIP, LIPA, CPT1B, LIPG, CD36, PNPLA3, APOA4, CEL, PNPLA4, MOGAT2, APOA5, APOC3, CPT1A, PNLIPRP1, LIPF,
DGAT1, CETP, P4HB, LIPC, LPL, APOE, DGAT2, LIPE, APOA1

Gene list: TG(18:1(11Z)/18:3(9Z,12Z,15Z)/22:6(4Z,7Z,10Z,13Z,16Z,19Z))
Link: http://www.hmdb.ca/metabolites/HMDB49574
